Transcription factor: ZNF574 (zinc finger protein 574)
Species: Homo sapiens
Database: ChEA3 tissue library, cervix
Content: genes co-expressed with the factor in samples of this tissue

Co-expressed genes (300):
UPK3B, YJU2, ABT1, FAM174C, MOSPD3, SLC39A3, POP7, TAF6L, NUDT16L1, C19orf47, XAB2, TBC1D10B, ZBTB42, PAM16, LRWD1, CNKSR1, ELOF1, PERM1, PIK3R2, SERTAD3, DBNDD1, CLASRP, WRAP53, ZNF296, AKT1S1,
ERF, MRPL4, RFX1, RNF31, SMARCD2, PANK4, ABHD14A, GSK3A, RRS1, DEDD2, LCN12, DMBX1, POU5F1B, CBX4, GRWD1, LAGE3, PPAN, FRAT2, HDAC11, SRRT, POLR2I, RNF126, MIER2, ZNF205, PEX16,
TBXA2R, TSSC4, ZNF526, SLC66A2, NUBP2, IER5L, B4GALT3, RP11-542C16.2, ZBTB7A, ZNF628, C1orf35, RTL8C, TACO1, RASL10A, ARHGDIA, SCAMP4, GET4, ZNRD2, CCDC9, ZNRF3, PPM1F, RP11-756P10.3, IRF2BP1, RPUSD1, RTN4R,
LSM7, MRPL38, GMIP, RP11-552F3.12, HOXC13, TLX3, CTXN1, SULT2B1, SCYL1, CBX8, TFF1, NLGN4Y, POLR2L, ZFPM1, SMIM22, MTCO3P12, NRL, ATG4D, PUSL1, RPL18, TUBA5P, PLPPR3, ZNF668, CHLSN, NDUFS7,
POLR2J4, TXN2, ATP6V0C, EXOSC4, CCDC134, HOXC5, TOB2, MECP2, SOX18, TEKT3, RGS11, SLC25A22, ISL2, EEF1A1P5, TBCB, FIZ1, HSPA1L, PLK1, SLC39A5, TBC1D10A, GOLGA2P9, DUSP8, MRPS34, RP11-417N10.5, ZNF581,
STRN4, RPS15, TST, PUF60, GMEB2, IL17RE, NDUFAF3, PSMB10, ACD, CD320, ESS2, KRT8P18, SPHK2, NDUFA11, CTD-2349B8.1, MRPS12, RAMP3, AC006486.9, MRPL12, KANK3, GLYATL2, PHLDA2, CCDC137, LLNLF-173C4.1, HNRNPABP1,
MAP1S, SLC25A6, CPLX1, DMWD, TOMM40, RPL12P42, RBM14-RBM4, P2RX2, TMEM151B, AC027612.3, SLC39A4, KRT8P24, INSL3, DOHH, KRTAP5-4, KRT18P51, RP1-140J1.4, MYH13, ZIC4, HNRNPA1P43, CHRNA3, RP11-805F19.4, MYH4, SNX18P14, PPIAP13,
CH17-125A10.1, SPTSSB, NELFA, LGALS14, RBMXP2, RAC1P4, MCHR2, OR7E21P, ATP12A, CCDC60, AC126365.1, TADA2B, AC068044.1, FAM197Y2, CTC-429P9.4, GFRA1, DDX54, PCP4, NOXO1, CTU1, TRUB2, GRINA, ZYX, RABEP2, RP11-262D11.2,
SUCLG2P4, ADM5, AC138517.6, HEY2, C1orf50, SDF2L1, NRROS, HAVCR1, KPTN, RARG, MT-ND1, SURF6, NR2F6, CACTIN, RP11-80H5.5, OGFOD3, KLHL38, AC004076.7, RP11-553P9.1, KRT8P11, PTOV1, BDKRB1, BYSL, MRPL23, SNX18P12,
ZFP2, NHLH1, SNCG, ARL2, GREB1, GPR4, NICOL1, CTD-3214H19.4, SPSB3, RTN4RL2, COPE, PVRIG2P, RHBDL1, DMPK, CBFA2T3, KNG1, LRRC43, CTU2, GADD45GIP1, TEAD4, FZD9, TBC1D22A, DSCAM, SLC37A1, RP11-302B13.1,
PHF23, ZNF777, BRPF1, EXD1, MYL11, LY6E, RPS11P6, CXXC1, RNF223, WFDC11, CLUL1, DDX41, KCNK7, AC074019.2, LRRTM4, DHRSX, TRIP6, LANCL2, CDC34, NPAP1P2, SLC25A39, UGT2A1, PRORY, NTMT1, IRX3,
SERTAD1, AMH, HSPB1, CYCSP35, SERPINH1, CLTB, TRIR, ABCC13, DDX49, MAP2K7, NOTO, MPV17L2, AUP1, CCDC85B, TBCC, DMAC2, CCDC144NL, TTLL10, MAP3K11, C19orf53, PIH1D1, AIRIM, RP11-274B21.12, SAP25, URGCP
